# THAP3 (THAP domain containing 3)

Organism: Homo sapiens
Source: ChEA3 tissue library, prostate
Content: genes co-expressed with the factor in samples of this tissue

Co-expressed genes (300):
ZNF593, C1orf50, GPATCH3, AP4B1, EXO5, SLC25A34, MED8, PPIEL, NPPA, BMP8A, ARMH1, PERM1, GPR61, CD101, C1QTNF12, MIIP, SMIM1, TMEM53, FAM110D, CORT, CPLANE2, TFAP2E, MECR, KTI12, TAL1,
TNNI3K, GIPC2, SLC66A1, TMIGD3, CCDC163, RAB42, ATXN7L2, FAAHP1, FAM167B, CIROZ, EXTL1, C1orf52, CTNNBIP1, RP4-635E18.9, CCDC24, TLCD4-RWDD3, SCNN1D, MED18, PUSL1, CALML6, AUNIP, EVA1B, ZNF691, WARS2, DIRAS3,
DDX11L9, RHCE, HPCA, COL24A1, CCDC17, SVBP, ZMYND12, KIF17, PPM1J, ANO7L1, BEND5, RP5-1052I5.2, SPATA1, ZBTB17, DMBX1, AKR7A3, GPX7, ZSCAN20, ADPRS, TBX15, PLA2G5, TMEM61, GFI1, RP4-740C4.5, SLC45A1,
TEKT2, PPIE, PLPPR4, ALX3, ST6GALNAC3, TMEM234, HES5, SPAG17, ANKRD65, MYCL, OSCP1, MMEL1, PARS2, RBP7, DYNLT4, SYT6, GJA9, TMEM39B, MUTYH, ZBTB48, IQCC, BCL2L15, FNDC5, CHD5, FTH1P1,
ST3GAL3, GABRD, MCOLN2, DISP3, CTRC, ANKRD13C-DT, EPHX4, RP11-345P4.6, S1PR1, TAFA3, PIGV, FAM229A, GPR3, ADORA3, RP11-490K7.4, RSPO1, ZFP69, TRNAU1AP, UBL4B, OXCT2, DFFB, TEX38, C1orf159, GJA4, SLC30A2,
WNT4, PANK4, CFAP57, ZNF683, ERMAP, FOXO6, CENPS-CORT, KCNA3, PEX14, CYB561D1, AKR7L, CFAP144, ZCCHC17, TRIM45, RP11-58A11.2, TIE1, EIF2B3, ELOCP19, CFAP276, CZIB, WRAP73, MDS2, BMP8B, TSSK3, PRDM16,
TP73, TOE1, RHBDL2, SHISAL2A, BEST4, TMEM35B, AMPD2, C1orf174, C1orf216, PTPN22, LURAP1, RPS15AP10, RP11-767N6.2, IL23R, FAAP20, ZFP69B, PINK1, MTMR9LP, UBXN11, MATN1, FPGT-TNNI3K, RWDD3, ATG4C, PLEKHN1, LSM10,
ZSWIM5, C1orf210, HCRTR1, GPN2, TMEM222, AMIGO1, SYPL2, RNF220, AP003068.18, FAM43B, FHL3, MMP23B, RHBG, RP11-96L14.7, AGMAT, TNFRSF8, NECAP2, HMGCL, TTC4, RER1, TSLIG1, TAS1R3, FBXO44, TMEM240, DRAM2,
SMIM12, DCDC2B, ZNF215, INTS11, KDF1, LDLRAD2, UBE2J2, ST7L, XKR8, EFCAB7, RP11-570L14.1, LCK, CCDC28B, XKR5, TNFRSF4, PLEKHM2, PHF13, DIO1, RP11-465B22.3, PPIH, CA6, MKNK1, CD164L2, LRRC47, ZNF684,
ADGRB2, RP5-1056L3.3, CYP4Z1, FCN3, CLCNKA, SLC35E2A, KCNA2, KANK4, AURKAIP1, CIMAP3, CC2D1B, ABCA4, ZYG11A, MASP2, MUL1, ERI3, CFAP299, TNFRSF18, HTR1D, CASP9, PSRC1, LAMTOR5, CD58, TRAPPC3, PEF1,
MORN1, IL12RB2, SLC1A7, BDKRB1, NFYC, TRIT1, MAGOH, DNAI4, RP11-486B10.4, OLFML3, RP5-864K19.6, E2F2, DYNLT5, IGSF21, ATP6V0B, C16orf95, IAPP, OVGP1, HENMT1, GAPDHP72, RP4-631H13.6, HES4, C1orf162, TAF12, UBIAD1,
UBE2FP3, MTFR1L, UBXN10, CCDC18, HPDL, PITHD1, FHAD1, KLHL17, GLIS1, HSD3B1, HYI, CSMD2, C10orf143, FRRS1, AKR7A2, AMY1B, MPL, IFNLR1, GALE, KB-1980E6.2, CASS4, AKNAD1, FAM76A, C1orf122, FAM86B3P
